brain mantle layer
Mus musculus, Alliance of Genome Resources curated wild-type expression

Identifier: EMAPA:32681
Parent terms: part of brain
Aspect: anatomical structure

Genes expressed here (42):
- Acvr2a (activin receptor IIA): (TS21, RNA in situ) PMID:7821227
- Aimp1 (aminoacyl tRNA synthetase complex-interacting multifunctional protein 1): (TS21, RNA in situ) PMID:10878614
- Arnt2 (aryl hydrocarbon receptor nuclear translocator 2): (TS21, RNA in situ) PMID:9545558
- Barx1 (BarH-like homeobox 1): (TS20, RNA in situ) PMID:9122247
- Bmpr1a (bone morphogenetic protein receptor, type 1A): (TS20, RNA in situ) PMID:7750489
- Camk1 (calcium/calmodulin-dependent protein kinase I): (TS21, RNA in situ) PMID:17056143; (TS23, RNA in situ) PMID:17056143; 1 more
- Camk1d (calcium/calmodulin-dependent protein kinase ID): (TS26, RNA in situ) PMID:17056143
- Camk1g (calcium/calmodulin-dependent protein kinase I gamma): (TS26, RNA in situ) PMID:17056143; (TS23, RNA in situ) PMID:17056143
- Capn2 (calpain 2): (TS22, immunohistochemistry) PMID:18415939
- Cnbp (cellular nucleic acid binding protein): (TS20, RNA in situ)
- Daam1 (dishevelled associated activator of morphogenesis 1): (TS17, RNA in situ) PMID:15464228
- Epha4 (Eph receptor A4): (TS23, RNA in situ) PMID:7609620; (TS21, RNA in situ) PMID:7609620
- Gabrg2 (gamma-aminobutyric acid type A receptor, subunit gamma 2): (TS23, RNA in situ) PMID:21267068
- Gpr85 (G protein-coupled receptor 85): (TS23, RNA in situ) PMID:21267068
- Hspb1 (heat shock protein family B (small) member 1): (TS20, immunohistochemistry) PMID:9122205
- Jph3 (junctophilin 3): (TS23, RNA in situ) PMID:14559359
- Jph4 (junctophilin 4): (TS23, RNA in situ) PMID:14559359
- Kif3a (kinesin family member 3A): (TS20, RNA in situ) PMID:11331403; (TS21, RNA in situ) PMID:11331403
- Kif3c (kinesin family member 3C): (TS21, RNA in situ) PMID:11331403; (TS20, RNA in situ) PMID:11331403
- Macf1 (microtubule-actin crosslinking factor 1): (TS22, RNA in situ) PMID:10601340
- Mxd1 (MAX dimerization protein 1): (TS22, RNA in situ) PMID:7896882; (TS20, RNA in situ) PMID:7896882; 1 more
- Nefm (neurofilament, medium polypeptide): (TS17, immunohistochemistry) PMID:32258033
- Nexmif (neurite extension and migration factor): (TS19, RNA in situ) PMID:19524067
- Nf2 (neurofibromin 2): (TS20, RNA in situ) PMID:8930405; (TS21, immunohistochemistry) PMID:8930405; 2 more
- Pip4k2b (phosphatidylinositol-5-phosphate 4-kinase, type II, beta): (TS26, RNA in situ) PMID:15018809; (TS23, RNA in situ) PMID:15018809
- Pip5k1c (phosphatidylinositol-4-phosphate 5-kinase, type 1 gamma): (TS26, RNA in situ) PMID:15018809; (TS23, RNA in situ) PMID:15018809
- Pitpnc1 (phosphatidylinositol transfer protein, cytoplasmic 1): (TS26, RNA in situ) PMID:12562526; (TS23, RNA in situ) PMID:12562526
- Pitpnm1 (phosphatidylinositol transfer protein, membrane-associated 1): (TS23, RNA in situ) PMID:12562526; (TS26, RNA in situ) PMID:12562526
- Pitpnm2 (phosphatidylinositol transfer protein, membrane-associated 2): (TS23, RNA in situ) PMID:12562526
- Pnck (pregnancy upregulated non-ubiquitously expressed CaM kinase): (TS26, RNA in situ) PMID:17056143; (TS23, RNA in situ) PMID:17056143; 1 more
- Prkn (parkin RBR E3 ubiquitin protein ligase): (TS20, immunohistochemistry) PMID:11675120; (TS18, immunohistochemistry) PMID:11675120
- Ptbp1 (polypyrimidine tract binding protein 1): (TS20, RNA in situ) PMID:11231079
- Rgma (repulsive guidance molecule family member A): (TS25, RNA in situ) PMID:15053976
- Smarca4 (SWI/SNF related, matrix associated, actin dependent regulator of chromatin, subfamily a, member 4): (TS21, RNA in situ) PMID:7904967; (TS23, RNA in situ) PMID:7904967
- Sox2 (SRY (sex determining region Y)-box 2): (TS17, immunohistochemistry) PMID:32258033
- Tmsb10 (thymosin beta 10): (TS20, RNA in situ) PMID:8925915; (TS19, RNA in situ) PMID:8925915
- Tmsb4x (thymosin, beta 4, X chromosome): (TS20, RNA in situ) PMID:7739809
- Traf4 (TNF receptor associated factor 4): (TS21, RNA in situ) PMID:9507120
- Trp53 (transformation related protein 53): (TS24, RNA in situ) PMID:1821855
- Ttc3 (tetratricopeptide repeat domain 3): (TS20, RNA in situ) PMID:10473140; (TS21, RNA in situ) PMID:10473140; 2 more
- Vcan (versican): (TS19, immunohistochemistry) PMID:26385570
- Zgpat (zinc finger, CCCH-type with G patch domain): (TS23, RNA in situ) PMID:21267068
